# RNA polymerase binding

Organism: Drosophila melanogaster
Source: Gene Ontology annotations
Aspect: molecular function
Evidence codes: IBA biological aspect of ancestor; IDA direct assay; IEA electronic annotation

Binding to an RNA polymerase molecule or complex.

Genes annotated directly (3):
- CG42724 (uncharacterized protein): enables, IEA; IBA
- Su(Tpl) (Suppressor of Triplolethal): enables, IDA PMID:11689450
- Su(var)205 (Suppressor of variegation 205): enables, IDA PMID:20889714

Further genes annotated to more specific terms (36):
- CG15570 (uncharacterized protein)
- Tbp (TATA binding protein)
- Taf3 (TBP-associated factor 3)
- tplus3b (testis-specific Plus3 domain b)
- TfIIEalpha (Transcription factor IIEalpha)
- CG6244 (uncharacterized protein)
- Rtf1 (Rtf1)
- CG9018 (uncharacterized protein)
- tplus3a (testis-specific Plus3 domain a)
- CG9899 (uncharacterized protein)
- e(y)2 (enhancer of yellow 2)
- Spt6 (Spt6)
- CG40228 (uncharacterized protein)
- Trf (TBP-related factor)
- Pcif1 (Phosphorylated CTD-interacting factor 1)
- TfIIA-L (Transcription factor IIA L)
- p53 (p53)
- CG15160 (uncharacterized protein)
- CG34183 (uncharacterized protein)
- Trf2 (TATA box binding protein-related factor 2)
- TfIIFalpha (Transcription factor IIFalpha)
- Trl (Trithorax-like)
- CG10887 (uncharacterized protein)
- CG6220 (uncharacterized protein)
- hyx (hyrax)
- TfIIEbeta (Transcription factor IIEbeta)
- spt4 (spt4)
- TfIIFbeta (Transcription factor TFIIFbeta)
- wcy (wacky)
- Ctr9 (Ctr9)
- atms (antimeros)
- Atu (Another transcription unit)
- Pcf11 (Pcf11 cleavage and polyadenylation factor subunit)
- Maf1 (Maf1)
- Spt5 (Spt5)
- Taf4 (TBP-associated factor 4)

Identifier: GO:0070063
Parent terms: is a enzyme binding
Child terms with annotated genes: RNA polymerase core enzyme binding (37)
